# Incomplete congenital stationary night blindness, Schubert-Bornschein type

Organism: Homo sapiens
Source: Orphanet rare diseases and associated genes

Associated genes (3):
- CACNA2D4 (calcium voltage-gated channel auxiliary subunit alpha2delta 4): disease-causing germline mutation(s), PMID:19578023
- CABP4 (calcium binding protein 4): disease-causing germline mutation(s), PMID:16960802
- CACNA1F (calcium voltage-gated channel subunit alpha1 F): disease-causing germline mutation(s), PMID:20301423

Identifier: ORPHA:714070
Parent terms: is a Congenital stationary night blindness, Schubert-Bornschein type
